GO term: N-terminal protein myristoylation
Species: Candida tropicalis MYA-3404
Database: Gene Ontology annotations
Description: The covalent attachment of a myristoyl group to the N-terminal amino acid residue of a protein.
Identifier: GO:0006499
Parent terms: is a N-terminal protein lipidation; is a protein myristoylation
Child terms with annotated genes: N-terminal peptidyl-glycine N-myristoylation (1)
Aspect: biological process
Evidence codes: IEA electronic annotation

Genes annotated directly (1):
- NMT1 (glycylpeptide N-tetradecanoyltransferase): acts upstream of or within, IEA
